GO term: methionyl-tRNA formyltransferase activity
Species: Xenopus tropicalis
Database: Gene Ontology annotations
Description: Catalysis of the reaction: 10-formyltetrahydrofolate + L-methionyl-tRNA + H2O = tetrahydrofolate + N-formylmethionyl-tRNA.
Identifier: GO:0004479
Parent terms: is a hydroxymethyl-, formyl- and related transferase activity; is a catalytic activity, acting on a tRNA
Aspect: molecular function
Evidence codes: IBA biological aspect of ancestor; IEA electronic annotation

Genes annotated directly (1):
- mtfmt (mitochondrial methionyl-tRNA formyltransferase): enables, IEA; IBA
